# ribosome

Organism: Schizosaccharomyces pombe
Source: Gene Ontology annotations
Aspect: cellular component
Evidence codes: IBA biological aspect of ancestor; IEA electronic annotation

An intracellular organelle, about 200 A in diameter, consisting of RNA and protein. It is the site of protein biosynthesis resulting from translation of messenger RNA (mRNA). It consists of two subunits, one large and one small, each containing only protein and RNA. Both the ribosome and its subunits are characterized by their sedimentation coefficients, expressed in Svedberg units (symbol: S). Hence, the prokaryotic ribosome (70S) comprises a large (50S) subunit and a small (30S) subunit, while the eukaryotic ribosome (80S) comprises a large (60S) subunit and a small (40S) subunit. Two sites on the ribosomal large subunit are involved in translation, namely the aminoacyl site (A site) and peptidyl site (P site). Ribosomes from prokaryotes, eukaryotes, mitochondria, and chloroplasts have characteristically distinct ribosomal proteins.

Genes annotated directly (3):
- rps5 (40S ribosomal protein uS7): is active in, IBA
- rps502 (40S ribosomal protein uS7): is active in, IBA
- rsm7 (mitochondrial 37S ribosomal protein uS7m): is active in, IBA

Genes annotated directly: located in, IEA (153):
aco2, img1, img2, mrp17, mrp2, mrp20, mrp21, mrp4, mrp5, mrp7, mrpl12, mrpl16, mrpl19, mrpl22, mrpl38, mrpl39, mrpl40, mrpl6, mrpl7, mrpl8, mrpl9, mrps16, mrps17, mrps18, mrps28,
mrps8, mrps9, mrx14, new15, rml2, rpl1001, rpl1002, rpl1101, rpl1102, rpl1201, rpl1202, rpl13, rpl14, rpl15, rpl1502, rpl1701, rpl1702, rpl1801, rpl1802, rpl1901, rpl1902, rpl2001, rpl2002, rpl2101, rpl2102,
rpl22, rpl2301, rpl2302, rpl2501, rpl2502, rpl26, rpl2701, rpl2702, rpl2801, rpl2802, rpl29, rpl301, rpl302, rpl31, rpl3201, rpl3202, rpl3401, rpl3402, rpl35, rpl35A01, rpl35A02, rpl3601, rpl3602, rpl3702, rpl3703,
rpl3801, rpl3802, rpl39, rpl401, rpl402, rpl4101, rpl4102, rpl42, rpl4301, rpl4302, rpl44, rpl501, rpl502, rpl6, rpl801, rpl802, rpl803, rpl901, rpl902, rpp101, rpp102, rpp103, rpp201, rpp202, rpp203,
rps001, rps002, rps101, rps102, rps1101, rps1102, rps1201, rps1202, rps13, rps1401, rps1402, rps1501, rps1502, rps1601, rps1602, rps1701, rps1702, rps1801, rps1802, rps1901, rps1902, rps2, rps20, rps21, rps2201,
rps2202, rps2401, rps2402, rps2601, rps2602, rps27, rps2801, rps2802, rps29, rps3001, rps3002, rps401, rps402, rps403, rps601, rps602, rps7, rps801, rps802, rsm10, rsm18, rsm19, rtc6, sws2, ubi1,
ubi2, ubi3, ubi5

Genes annotated directly: is active in, IBA | located in, IEA (8):
yml6, mrpl23, rpl1601, rpl1603, rpl1602, mrps12, rps2302, rps23

Further genes annotated to more specific terms (60):
bot1, cox24, dom34, fyv4, gcn20, mhr1, mrp10, mrp11, mrp49, mrp51, mrpl1, mrpl10, mrpl15, mrpl17, mrpl20, mrpl24, mrpl25, mrpl27, mrpl28, mrpl3, mrpl31, mrpl32, mrpl33, mrpl35, mrpl37,
mrpl4, mrpl44, mrpl50, mrpl51, mrps26, mug178, nam9, rpl101, rpl102, rpl2401, rpl2402, rpl3001, rpl3002, rpl701, rpl702, rpl8, rpp0, rps1001, rps1002, rps2501, rps2502, rps3, rps901, rps902, rsm23,
rsm24, rsm25, rsm27, snr1, SPOM_SPBC16A3.14, SPOM_SPBC3H7.04, SPOM_SPCC777.17C, tam9, ubi4, var1

Identifier: GO:0005840
Parent terms: is a intracellular membraneless organelle
Child terms with annotated genes: organellar ribosome (79); cytosolic ribosome (145); ribosomal subunit (221)
